# EZH2 (enhancer of zeste 2 polycomb repressive complex 2 subunit) (part 4 of 9)

Organism: Homo sapiens
Source: GTRD 20.06
Method: at least one ChIP-seq meta-cluster of the factor in the promoter, -1000 to +100 bp from the transcription start site

Bound genes, continued:
ENSG00000172971, SCFD2-AS1, AL929288.1, GDI2P2, SRP72, ARHGAP42, ZNF516-DT, AC010205.1, RASL11B, KRTAP9-1, MIR8071-1, AP002336.2, APOBEC3A, TTLL11-IT1, CCDC174, PRMT8, DIPK1B, RPL21P111, GGN, TMED8, FANK1, AC245036.5, LOC107985876, MIR369, HTR5A,
AP001652.1, NDUFA3, ENSG00000280089, OLFM2, ENSG00000205976, DLEU2, ENSG00000131885, LOC107984643, DBIL5P, ALDH3B2, NAT16, GHRH, KRTAP10-11, CDK10, LRIG3, TIRAP-AS1, LBX2, FHAD1, ERICH2, AC104461.1, GTF2I, PDS5A, POLH, NMUR1, MS4A6A,
SH3BP5L, TRABD2B, LGALSL, TMEM201, ENSG00000253794, MAGIX, TRAPPC14, KL, ENSG00000260413, LINC01914, SRPK1, ENSG00000265041, RNU2-28P, LOC124900535, MTCO3P29, NMRK2, AC079336.1, RCAN3, UBE2H, P2RY1, VPS13B, TEX10, WWTR1-AS1, SPECC1-DT, LINC01605,
MIR3659, MTFR1, AL365255.1, RNU6-1232P, MAPKAPK5, NTRK3, UNCX, OPRL1, AC074099.1, DRAP1, ENSG00000255704, CCDC150, LRRC37A5P, ENSG00000232445, ENSG00000214992, IRX4-DT, NDUFA10, AC003102.1, ENSG00000281469, PAPSS2, EMX2, STX17, DEFA4, TMEM41A, VPS26B,
ENSG00000229213, LARP4, AL590723.1, TBC1D9-AS1, CCKAR, MIR548AW, FCHO2, OSBPL9P1, HID1, AL136982.7, JMJD1C-AS1, ODF2, ENSG00000261549, ESRRB, ABLIM1, MTMR2, ORMDL3, TRAJ27, RN7SL531P, HECW2-AS1, NEURL2, RPL12P36, AFG3L1P, RALA, FAM20B,
BNIP3L, ENSG00000236199, IGFBP3, ENSG00000243494, RALYL, NME8, EFCAB3, GSTM4, CYC1, CORO1C, CLEC7A, ABHD3, ENSG00000272068, ZC3H3, AL158847.1, RBM24, MTND5P11, NPY, IGHV3-20, AC090948.1, TGFB3, RAD51B, SERTAD4, AC131235.3, Z83851.1,
IGSF9, TRBV6-1, LPP-AS2, RIC3-DT, NOP58, GPR33, DSG2, PLK2, ATP5MC2, CIMIP7, MIR3681HG, ENSG00000271315, SNX27, PGA4, ENSG00000283040, TSFM, DGKD, ENSG00000232908, ENSG00000225302, CARMIL3, LINC02236, AL035420.1, ENSG00000253778, YBX1P9, MARCHF8,
GRIN3B, COL4A5, TBCCD1, RNU6-230P, N4BP2, ENSG00000233720, PLAUR, AC010333.3, ENSG00000188314, EDAR, ENSG00000235181, LOC124900526, FCHSD1, C19orf73, CENPK, ENSG00000111850, CPLX1, LZTS2, AC010280.1, RN7SL152P, ENSG00000251455, TLL1, RPSAP32, NIFK-AS1, RFC3P1,
ENSG00000249085, UQCC2, INKA1, AC023469.1, RPL13AP11, WDR76, DCHS2, GABRA6, AL645924.1, FAM184B, YPEL5, GPC1, OGFOD3, OTOF, SEMA3C, SELENOP, AL358072.1, GSTO1, MTX1, ENSG00000201533, PLSCR1, ITSN2, ENSG00000233304, RPL37, CIPC,
SLC35G1, TCOF1, FAM241A, ENSG00000231162, FTCDNL1, TEKT1, SLC17A8, LOC105371559, HNRNPA0, SYCP2L, AC103925.1, RNU6-1049P, WASL, BICD1, LCN9, RNU6-577P, AL354824.1, ENSG00000249679, HBAP1, ABCA7, FXYD6, LOC124903852, MRPS9, UBAP2L, PSMD13,
PTTG1IP, LOC101927588, SCN5A, LOC100419356, ENSG00000271099, FDX1, LHX2, TRAF6, ENSG00000280270, LOC644746, TMEM175, ENSG00000226386, GC, IRF2BP2, MIR128-2, DGKE, IKZF4, MOB3B, CDON, DOC2A, ENSG00000231154, SF3A2P1, ENSG00000253355, DNASE1L2, SLIT1-AS1,
TRBV27, DDX20, RYR3-DT, CXCL6, ENSG00000258427, IGHJ5, HAND1, AC008667.4, ATAD3B, CADPS2, NLRP3, FAM111A, TRBV23-1, RNU6-905P, SOX14, CTAGE12P, BAZ2B, AL161668.2, NUBPL, SGO2, PDK1, ENSG00000283515, SLAIN2, RNU6-188P, RPL7L1P9,
ANKLE2, LYPD5, GABRB3, ECT2L, PPP6R2, RPL5P14, AMOTL1, AC112220.2, SURF4, GREM1, ENSG00000258952, TFPI2, LCP1, LINC01870, TRAV10, HGFAC, DAB1, C19orf48P, TBC1D4, PBOV1, CARD11, SLC35F4, AC006003.1, AL049594.1, C1QTNF1-AS1,
PPP4R3B, ENSG00000240265, RSPRY1, ENSG00000224858, MIR8078, LINC01345, RTCB, FBXO7, HCG4P8, DIS3L-AS1, PRDM8, ENSG00000283663, SDR16C6P, OAS3, ANKRD26P3, ENSG00000233854, RNA5SP61, SALL4, ENSG00000279125, ENSG00000254929, RTBDN-AS1, ECI2, SSTR5-AS1, GDPGP1, FPGS,
IP6K1, PARAIL, AC008663.1, KAT6B, SCN7A, ENSG00000270775, GNG2, PPP5C, UGT2A3, HTR1B, ENSG00000269019, ENSG00000223691, SCML2, ENSG00000265028, AC139712.3, TRAF3, ENSG00000279286, ENTPD5, MISO1, RPL11, PAWRP1, ATAD5, NRXN1-DT, ACSM1, CFAP251,
SNX9, MXD1, SDK1, TNNI1, PRRT1B, GLRB, TRPV4, LINC01121, BX284656.1, LINC02583, TBX18-AS1, ENSG00000254197, SAC3D1, CALR3, ENSG00000238045, AURKAIP1, MEDAG, KAZALD1, PTP4A2, ENSG00000279387, ENSG00000251249, AP001160.3, SMAD3, SAMD5, RNU6-615P,
NGB, ZNF2, FBXO16, CDHR1, CDC42EP3, MIR887, ARHGEF7-AS2, NTNG1, TDRD15, SLC25A48, EPHB2, ENSG00000280778, PSD4, LRRC47, EIF4G2, TMEM248, LCK, RNA5SP340, ENSG00000279625, RAB18, CRACR2A, ENSG00000235159, ENSG00000230946, RIPPLY3, CISH,
ENSG00000260342, SNAP25, GPRC5B, SLC31A2, ENSG00000280369, KDM3B, SNX6, ADAD1P2, RUMY2, LINC00602, CHI3L1, LOC124900470, SETDB2, MED15, SNORD45C, ENSG00000235887, AC123023.1, ENSG00000283584, ENSG00000264148, ALS2, AC027237.4, ENSG00000250264, EGFL6, MIR8081, LINC01359,
ENSG00000249924, FBXL14, CLEC2D, TRBV12-4, MTCYBP7, PIAS1, CMIP, ENSG00000275414, ENSG00000258130, RN7SL209P, ENSG00000270437, ATOH1, RPL18P11, ESRRA, ENSG00000257327, ATP1A1, XKR5, WFDC3, EGFLAM, THOC5, CTLA4, ENSG00000255377, GLRA1, AKAP6, ENSG00000260281,
RUMY1, ENSG00000223715, ENSG00000259354, RN7SKP53, ENSG00000277748, ANKZF1, CD44-DT, PHF2, ADAM21P1, CBX5, PIWIL3, YME1L1, ENSG00000249852, MRPS15P1, ENSG00000224273, EVI5L, STIM1, ENSG00000224822, OR6P1, ZNF554, MIR132, AP000757.2, ENSG00000227016, NLE1, TNFRSF10D,
LIX1, ENSG00000244158, ENSG00000276949, TMEM215, FYB2, ENSG00000279505, BHLHE40, ARMCX4, KRT71, C14orf132, ENSG00000223679, TMPRSS11B, EGF, CIZ1, CTDSPL2, RGS3, WFIKKN2, SNTG2, RNU6-220P, ENSG00000229212, ENPEP, RN7SL552P, CENPU, AL139246.4, HOXB6,
FUT2, LINC02461, CAND2, ZNF804B, NRDE2, AC108863.2, CHGA, STK36, PIGC, TRCG1P, APPL2, RN7SL217P, COG3, RNU6-183P, LINC02371, LINC01332, EHD2, AC115619.1, CPLX3, RNU6-740P, IGHV1-58, EPRS1, ENSG00000251682, ENSG00000230718, QRFP,
ENSG00000257800, CDO1, C14orf180, ENSG00000250826, AC092966.1, GPHN, AC103952.1, SLC45A4, ENSG00000239443, CMPK2, CCDC141, FOXD3, ENSG00000236008, GUK1, VXN, ENSG00000225448, LOC646828, ZNF830, ENSG00000260000, ENSG00000228982, ANXA3, SLC61A1, DUSP28, ARHGEF37, DEUP1,
IL15, LINC00886, LOC124900432, PRELP, ZNF669, LOC100288683, GZF1, SIDT1, ENSG00000261590, TNFRSF13C, NADK2, MIR3166, HSH2D, PYGM, SQOR, SMS, ENSG00000221879, ENSG00000272853, ENSG00000242727, ENSG00000239804, INHA, HNF4A, RPS5P5, ENSG00000271890, RPS2P17,
AFF1, ENSG00000250536, LOC100420707, FAR2P3, ENSG00000250703, KIAA1671, RNU6-983P, RNU6-771P, TENT5A, RNVU1-15, ENSG00000280420, ENSG00000174680, ATAD2, MITF, RBX1, SYN2, JTB, OR7E97P, ENSG00000239405, GMPS, IGLVIV-65, EGFLAM-AS2, DSCAML1, HS1BP3, ENSG00000273340,
RPL21P18, DYNLRB1, UTP3, MTND5P23, ETS1-AS1, EXOSC6, ASMER1, AVEN, ENSG00000237806, SPON2, FLNC, IQCJ, CR936218.2, ENSG00000273586, TMEM17, C1R, CCDC15, ISOC1, C1orf216, TMEM54, EEIG2, ENSG00000235785, FGFR3P2, RPPH1-3P, MIR380,
AC015818.2, AMPH, AC022296.4, AC032019.1, SKIDA1, METTL5P2, PRODHLP, MLXIPL, SPDYE4, HSPA1B, SFTPA1, ENSG00000274748, ENSG00000261727, AC127521.1, SUN1, ENSG00000224149, GATAD2B, AC135895.1, DARS2, ERMP1, GTF3C6P3, LINC01968, RNA5SP362, ENSG00000283535, MIR4311,
YOD1, MME, ENSG00000206090, AL592166.1, MTIF2P1, TEKT2, QRICH1, CDKL4, AC013394.1, ENSG00000234663, LOC101928796, PNRC1, RNU6-753P, TMEM9, UBA5, RNA5SP481, SWSAP1, PODNL1, SOX21, ENSG00000253271, ENSG00000198788, ENSG00000279324, PITPNA-AS1, BEND6, RLN2,
C5orf15, PANK1, STAC2, EVX1-AS, AL451070.1, RNU6ATAC33P, AC091564.5, ENSG00000271022, SIGIRR, ENSG00000231646, ENSG00000235010, PGM5P4-AS1, ATXN8OS, AC004080.2, ENSG00000259843, ANKIB1, ENSG00000270706, RNU6-37P, NINJ1, ANKRD13C-DT, AC007497.1, ULBP3, IPO8P1, FRY, GRIA1,
BMS1P4, HOXC9, HAS3, AL356309.2, ATP1A4, ENSG00000274099, AC034187.1, TSHR, ADH1B, ENSG00000258090, PAX1, DUSP16, SIGLEC16, TTPAL, ENSG00000227722, GDF15, ENSG00000213514, PTPMT1, SPINK2, ENSG00000223436, P2RX6, MAP4K3, ENSG00000250071, LOC107986837, LINC02202,
EGR4, PARP11, ENSG00000272619, DMXL2, BMP2, ACSBG1, DNAJC18, CLEC20A, NXPH1, RNPEP, LOC105377259, RPL19P4, ENSG00000244061, LOC730338, NTMT1, RCHY1, PSKH2, HTR3A, ENSG00000278905, CNTN4, AC245164.1, ENSG00000253290, LOC100422513, BZW2, DRD3,
SCAPER, ACTL6B, NDUFS1, IL1RAPL1, ENSG00000215447, PRAME-AS, VPS13D, H1-8, ENSG00000270504, KRTAP3-2, PRECSIT, GPR6, IGHVII-22-1, PTHLH, YWHAZ, G3BP1P1, MIR6774, MIR6075, SMURF2, FGF11, AC243965.2, PAX3, MIR1302-3, KCNH7, ANO6,
MARCHF9, ADD3, ENSG00000266013, NCOR1, MIMS2, AC096540.1, ENSG00000248347, RPL10AP11, ZFR2, HTATIP2, TNIP3, AL031280.1, SH3TC1, LINC02483, ANKMY2, ERO1B, NMBR, EML2, ZNF777, NLRP14, ENSG00000230849, PARP9, AC090739.1, NPR2, DIPK2A,
SEPTIN7P13, SLC7A11-AS1, ENSG00000277922, RCSD1, RNA5SP151, IGHVII-49-1, ENSG00000249238, HSD11B2, TRPA1, ENSG00000277040, ENSG00000237669, RPL12P3, AC016168.1, KRT6C, SPIN3, ENSG00000233038, C1QTNF4, RHBDL1, ENSG00000260265, CCDC47, AC009654.1, CAMKMT, UBR1, HMGB1, ENSG00000243694,
SEMA3F, ENSG00000231643, GALNT13, INA, LRRN2, LOC100271832, UGT3A1, RPL31P35, CDH12, ENSG00000236942, ENSG00000237428, ENSG00000273015, CCL3L3, WNT8B, DENND1A, ENSG00000225194, LOC729654, LOC124905119, HDAC2, PIEZO2, KRT18P29, HINT2, PDE6C, CELSR1, ENSG00000237863,
TYMP, MIR5707, IL17REL, AL451047.1, EDN1, BMF, ENSG00000249755, C2CD5, MIR4726, ZNF423, AC005544.1, PARVA, OR3A4P, ENSG00000255309, GACAT2, ARTN, ANKAR, SPRED1, AC006063.1, LOC124909446, GDA, UNC45B, ASH2L, MIR219A2HG, UBXN8,
CD1A, PLA2G3, ENSG00000248846, SLC2A8, PCID2, COL8A2, ENSG00000245156, ENSG00000274420, PLXNB2, AL390728.5, PGRMC2, ENSG00000233435, ENSG00000259557, ZC3H7A, VASN, RALGPS2, STAG1, SLC16A5, LINC01767, MAD2L2, SUCLG2-DT, CCL26, LOC105374042, EIF2S3, NMI,
ENSG00000280561, ADAM8, RNU5E-3P, MIR153-2, COX7A2, SLPI, CXCR2, ENSG00000279739, MTND5P25, ZHX1-C8orf76, DDIT4L-AS1, TLE1-DT, RNU6-291P, CYYR1, STXBP5L, CT62, NHSL3, ENSG00000273046, TCHH, RPL37P12, MTIF3, LINC02293, C11orf96, GAPDHP74, TFR2,
VINAC1P, MIR4686, GPT2, ENSG00000282501, BTG2, SCDAL, ENSG00000283228, GABRD, TBX10, AC090099.1, EMC2, ENSG00000130703, ENSG00000261793, AC027451.1, LINC00877, MIR4259, ACTR6P1, ENSG00000232915, LEF1, RNU6ATAC37P, FRA10AC1, LINC02282, ZBTB7B, OSBPL3, USP17L4,
RNU5A-8P, NUDT16-DT, RPL7AP29, FNDC3B, GRIK1, LOC105371062, ENSG00000279671, RN7SKP27, MELTF-AS1, PLPP1, PCSK2, NXPH3, FMNL2, TVP23A, LOC100421775, ROR1, AC002401.3, TNFRSF10A-DT, CRHR1, AC012404.2, ENSG00000249096, ENSG00000272135, RNA5SP125, SFRP1, BACH2,
TPD52L2, MUSK, NKIRAS1, PER3, OSMR, ZDHHC20P2, CD300A, RILPL2, LOC101928628, MXI1, TPCN1, TRAV8-4, C2orf68, RNU6-822P, ISCA2, SOX17, AC138466.3, SLITRK1, STRIP2, ENSG00000230863, GULP1, CCDC85B, RNU1-141P, ENSG00000226074, NCMAP,
NOX4, ZNF77, ZNF558, RDXP1, MIER1, ENSG00000251001, LINC02955, SSC4D, TMEM130, AC245100.1, ENSG00000279753, NPHP3-ACAD11, MIR4681, ENSG00000278924, STUM, CYP11B2, POU3F4, MBNL1, RNA5SP201, ENSG00000235032, PSEN1, AC019197.1, RNU6-604P, LPCAT4, ENSG00000225126,
ENSG00000063587, ZBTB45, IFNL4P1, CFAP53P1, AL022322.1, CACNA2D3-AS1, EXOSC2, LARGE1-AS1, RNU7-60P, MYT1L-AS1, LOC124900205, MPP4, THNSL2, MR1, PDE1C, PLA2G5, CACNA1B-AS2, ANKRD40, SCARNA6, ENSG00000249920, PCDHGC5, RIPOR1, OR2AI1P, PXDN, ENSG00000277670,
AL445490.1, FBLN1, MAL, SERPINI2, VN1R104P, AC012513.1, AL928921.1, RPL29P34, ZNF579, GNG12-AS1, BLOC1S3, FAM204A, ENSG00000280537, USP7-AS1, XKRX, THAP12, ARL14, AC011455.1, TEX41, CTNNA2, HBP1, ENSG00000273677, BBS12, MTRR, FTLP13,
IRF3, NOD1, SLFN12, ITPR1, AL353651.1, LINC01649, ZNF709, MIR6781, KCNE4, RNGTT, PADI1, ENSG00000197943, ENSG00000250642, STX18, ENSG00000279965, RNA5SP19, CCR10, CSNK1A1L, POU6F2, ENSG00000251373, MPC1, KCNA3, GK5, TAMALIN, TPGS2,
MOG, WDR31, AC112198.3, ENSG00000279812, AC004803.1, IVL, C1QTNF3-AMACR, ALDOA, EDNRB, AC005703.1, CDKN2B-AS1, GLB1, CD177, LRP8, SMOC1, COP1, ENSG00000232375, SPRY4, SPTB, MTND5P1, IFT27, PMAIP1, ASPG, AC107892.1, DIO3,
MRPL1, AL133396.2, PEX6, OR4D2, ENSG00000253817, SNRPD3, OTOP2, ENTPD4, DAP-DT, ENSG00000249183, TRAJ59, PCF11, TSSK6, OR14C36, MGAT1, SH2D6, AC008438.2, KHDRBS1, SYNPO2, ZC3H10, SLFN5, PIEZO1P1, ENSG00000255921, ENSG00000217089, DNAJC16,
LOC124906142, DAB2IP, IL18R1, HLX-AS1, DLGAP2, ENSG00000213148, CDH23, SGPL1, ARPIN, TMEM231, HSPB7, OR6N1, BRWD1, SPC25, TPSP2, ENSG00000244142, CA8, ENSG00000248591, ENSG00000261268, AL390778.1, LAMA2, VPS36, AC026780.2, PRKDC, TEC,
RNU6-724P, ENSG00000274322, MIX23, AC003092.1, ST3GAL6, TMED3, SERPINH1, EPC1-AS1, ENSG00000259421, POMGNT2, DGLUCY, AC113391.2, MT-RNR2, LOC124904669, DOLPP1, ENSG00000251250, AL049869.2, EVA1C, DEK, SLC7A11, PRDX6, HNRNPD, EXOSC5, CCNJL, VAPB,
ENSG00000280122, Telomerase-vert, RASSF1-AS1, NAB1, LSINCT5, AC025244.2, RMND1, NFKBIA, ENSG00000180071, ZDHHC19, RN7SL559P, LOC643014, ENSG00000266416, AL133243.1, ENSG00000226366, C9orf57, BCAP29, ENSG00000229291, TMED4, SOAT1, TSTD3P, MARCHF1, ARL5C, PPP4R3A, NHLRC1,
CHSY3, ENSG00000224730, LINC03048, GBE1, TWSG1, PRPS1P1, DAG1, ENSG00000280603, AC006566.1, ENSG00000235411, POLR3C, SH2D4B, CNIH3-AS2, TUBB4B, LMOD3, AL445218.1, FRMPD1, MCTP1, ADCY3, RAB12, C7orf33, OR51D1, FMO6P, NECTIN3, MIR7515,
RPS5, ENSG00000273234, AL160271.2, GALNT18-AS1, MAD1L1, TCFL5, MIR6128, NECAB2, UGT2A3P7, HIF3A, PRAMEF18, RANBP17, NECTIN2, ROCK2, LOC124900275, ENSG00000233037, SLC49A4, CPNE7, MIR4500HG, ENSG00000251967, TMEM242, KRT18P46, ITPRIP, CHRNB4, SMIM31,
ENSG00000281769, ARL13B, ENSG00000254308, PRRC2C, DENND2B, CDK6, ESRP2, KHDRBS2, ENSG00000280550, ENSG00000258674, ENSG00000276670, ENSG00000185041, LOC100289206, ENSG00000259863, AC134682.1, RN7SL646P, BRD7, EIF4E2, AK7, COL27A1, CXCL16, SLC32A1, MRPL36, MEOX1, RNA5SP138,
AC243972.1, RNU6-678P, TBC1D26, SLC7A7, CMTM8, EVX2, GPS2, VGF, GREB1L-AS1, AL355803.1, NFYA, CYCSP56, PGAP1, ENSG00000249947, KCND3-IT1, KRT81, CNOT11, SLC9A6, AL355816.2, PRR14L, AC099681.3, LINC01812, CSTBP1, APC, CDYL,
AC114956.3, SPATA13, AC012313.9, AC004067.1, DPH5-DT, KHNYN, SLCO5A1-AS1, MHENCR, ENSG00000262099, XXYLT1-AS2, GPATCH4, AHNAK2, RNU6-1079P, LOC100420254, AC004054.1, ENSG00000279605, CREB3L3, FOXS1, THSD7B, PAPOLG, AL158071.4, SERTAD3, ZEB2, GSDMD, PCDHB8,
TRIM41, CPQ, GRM2, IGKV2-18, CLBA1, OTP, TMA16, NPTX1, CYCTP, MYCNOS, ELAPOR2, EPHB3, MATCAP1, MYOT, H2BC27P, LINC02432, AC006357.1, NELFB, NAALAD2, STARD7, H3P15, AC068389.2, RPL7AP12, BRINP3, AL162386.2,
RGS10, ENSG00000275017, FREM1, TAF4B, RCBTB2, RPL7L1P22, ZFP57, NUMBL, HRH2, MYO1C, MYO18A, CLGN, MIR579, ENSG00000248121, BX322557.1, NKPD1, BCAR1, FLJ33534, LOC133332, CYP51A1, LINC02983, ENSG00000254481, AL132655.3, IGFBP2, LINC01682,
AC012307.1, ENSG00000254871, INPP5K, CFL1, SLCO4C1, SOX10, DNAJA3, ENSG00000230021, ENSG00000243620, GTF2H1, CGB2, LOC124900518, VSIG10, INPP5D, PRSS33, BARX1, ENSG00000224195, LRRIQ4, IGLV1-47, CYSTM1, AL590867.1, TUBB, KANK2, FKRP, SLC6A2,
MFF-DT, KIAA0408, MCOLN3, ENSG00000232080, C3orf36, KLK15, SLC25A24, ENSG00000227556, IGHM, ENSG00000267629, GRB7, RPL7AP15, ADRM1, NHEJ1, RNU6-499P, OR9A2, UBE2V1P6, IQCN, CCND1, PRSS46P, AP007216.1, AC025280.1, ENSG00000279244, SCP2, MSH5-SAPCD1,
ENSG00000248651, DYNC1LI2-DT, SELENOH, RAB3C, DCAF6, MRPL11, ZC3HAV1L, PLB1, RPL7P30, HIST1H3B, P3H2-AS1, HOXA2, SRBD1, AL117335.1, CLEC4OP, ENSG00000253800, ENSG00000281523, KIF1B, IL17A, RNU6-511P, ENSG00000250377, SLC7A3, SLX9, ENSG00000230184, ENSG00000258325,
COL18A1, KLKB1, HERPUD1, ENSG00000249738, POC5, LTBP4, RAB15, FYCO1, B3GNT9, FOXD4L3, SLC6A13, TRAJ39, OCIAD2, AC005908.2, LINC01168, CUX1, LINC01686, AMY2B, ENSG00000255369, NPFFR2, AL133343.1, CAPS2, NLRP9, ENSG00000253477, SRXN1,
COL2A1, IGLVV-58, TMEM182, RPS6KC1, AL353608.1, MTND6P29, PHLDA2, PTPN14, AC023128.1, NAA11, ENSG00000279220, LOC101928733, FGFR4, AC009487.1, KLK3, DGKQ, NEIL1, SLC36A4, ERICH5, IGKV2D-30, CARD10, ENSG00000260572, RAPGEF4, SMOC2, ANGEL1,
CYP27B1, ATP8A2, ARL6IP6, ENSG00000231859, ENSG00000283219, ENSG00000225510, LINC02271, FHIT, TLR3, DHX33, BCL3, RPS3AP7, AC096637.1, TMEM51, ENSG00000282922, ENSG00000271711, ARIH2, CAV2, FAM47E, RNA5SP95, KAT2B, NKX1-2, ST6GAL1, LOC124904613, ENSG00000236182,
C17orf114, AC051649.1, HMGA2, RPL6P32, KRTAP2-3, AC092171.4, ENSG00000254244, LOC124904795, AC006460.1, SNHG31, ANO1, S100A6, PLCZ1, MRPS15, YWHAQ, TRAJ14, UROD, WDR41, AC073283.2, ENSG00000251639, EPHA3, LOC339966, USP4, TANC1, ZNF30,
CALCB, MT1B, RNU6ATAC13P, DEF8, RNU6-702P, ENSG00000196301, SEMA5B, RAB6D, ARRDC4, SUPT7L, HS3ST5, LOC100422441, ENSG00000278957, ENSG00000276302, PDGFRA, ZNF767P, NEMP2-DT, ENSG00000271888, ENSG00000256552, LIF, ENSG00000257545, ENSG00000214788, MAGOHB, ADH6, AC078880.2,
RPL26L1, SLC52A3, SPAG9, ENSG00000272967, STX1A, JUP, MCOLN2, ENSG00000213212, CHURC1, ENSG00000254286, ENSG00000249661, LOC100422528, DEFB125, MIR486-1, KIFC1, WNT10A, CD80, CNMD, TMEM267, SRPRB, ENSG00000229520, CIRSR, CFAP300, TRAK2, C20orf202,
FOXN4, ARMC1, ENSG00000260900, ENSG00000234717, UBE4B, CHMP7, SENP8, ENSG00000270098, ZNF44, CDH4, ENSG00000274167, AC083841.3, PLEKHB2, IRAK3, NACC2, IRX3, ENSG00000229226, RPS15AP13, THAP9-AS1, ENSG00000258104, TICAM1, OLFM1, AC009108.2, ABCA10, FGF13-AS1,
ANXA11, ENSG00000256237, FCRL2, LMX1B-DT, ENSG00000234683, USP45, ENSG00000228446, HSPA4L, ENSG00000236549, PYHIN1, AL645939.4, ENSG00000259164, MT-TI, ADD3-AS1, ENSG00000204253, SLC22A17, MIR4771-2, BMP8A, DHRS12, EIF4BP8, ECE1-AS1, SLCO6A1, AC246787.2, RPS27L, AQP5,
RNU6-287P, PKP2, ZNF831, TSPO, NTN4, RRP15, EPHX4, ARPC1A, FAM135A, LOC105377329, SS18, AL117378.2, ENSG00000279886, ENSG00000229666, PCNP, SKP2, NME4, KCNAB1, MIR758, PTMS, SLC38A9, PGC, ENSG00000175741, PTCD3, ENSG00000271443,
KDM7A-DT, CLNK, TBXT, FAM178B, ENSG00000235563, VPREB3, APOE, PXDC1, GLCCI1, ENSG00000248716, AC012507.3, ENSG00000267506, AL133346.1, ACBD5, ENSG00000277099, DNAJB14, SLC45A3, CKM, ENSG00000225506, SCYL2P1, MILIP, AL031848.1, SLC9C2, PRSS3P1, GRTP1,
OR6C5P, ESR1, ENSG00000224219, SNX15, AC005863.1, LOC122455340, IGSF9B, UTP4, IGKV3-7, AL356859.1, DRC4, RHOXF1P2, OPRPN, AC007785.1, PTCH1, ATP7B, AC034195.1, CCNG1, GPR12, ENSG00000250231, ENSG00000271275, ENSG00000227832, GRHL2-DT, TRGV9, RNA5SP129,
SHROOM2, RRBP1P1, MIR885, AC123595.2, TEX26-AS2, C1QL1, ENSG00000221711, MIR449C, RND3, RPL6P27, ENSG00000253396, AL356130.2, ENSG00000201078, ENSG00000228480, DNAJC27, CT66, NT5E, AXL, AC243585.1, ZNF394, TYMS, AC102941.1, SNAPC3, AL121796.1, DPY19L2P1,
AC007463.1, ADAMTSL5, LPL, LOC101927609, ENSG00000225422, ADGRL2, MYO5C, DNAJB8, SPIB, RSPO2, MIR1538, ENSG00000272139, EHHADH, MASCRNA, AL139130.1, NDNF, ENSG00000258748, SLC29A4, AC090360.1, SZRD1, ITGB1-DT, CDC42BPG, RNU7-81P, ERCC6L2, INTS1,
NICOL1, RPS2P37, ANKRD35, MIR99AHG, PMCHL2, TSPAN8, ENSG00000226239, HACE1, AC005344.1, AC009411.1, DTX1, LRRK1, CGREF1, RN7SL538P, NIPSNAP3A, ENSG00000236124, AC068790.7, ENSG00000214077, PCLAF, AL356311.1, LOC105372705, CASTOR3P, APOC1P1, BAZ2A, CD1B,
ENSG00000279611, NFX1, VAMP3, OR1J4, AC007513.1, ABR, FGFR3P4, DNER, RNF149, AC022784.3, SUN2, KLF3, MECOM, ACSL6, AC005041.3, MAP2K4, HMGCLL1, LINC-ROR, SOS1, MAST4, GLDN, ENSG00000248861, ZBED3-AS1, ENSG00000257275, ENSG00000279940,
ALKAL1, TRAPPC3L, PCDHB2, CDX1, TNFRSF10A, NEK4, CCDC74B, ZNF230-DT, ENSG00000254610, ENSG00000271581, LINC01920, TIGD3, CATSPERQ, ENSG00000250921, ENSG00000233565, PTK2, ZIC1, SYT17, ENSG00000237590, GPR153, SND1, RPRM, MRNIP-DT, RNU6-726P, ENSG00000279205,
NCCRP1, CACNA1H, MARCHF4, AC103724.3, MFSD2A, ADGB, RNU6ATAC31P, HCG9, DUBR, LOC124900554, ENSG00000268364, VLDLR-AS1, CNOT2, BASP1, NDUFB7, LOC105378933, AKR1C1, MTCO2P29, FAM89A, FAM131B, HPF1, PPP1R18, TBC1D8B, ZNF292, AC120498.6,
MIR3116-2, ENSG00000283251, SLC25A30, TRBV4-2, TET1, CFAP65-AS1, LMO3, ENSG00000279310, ENSG00000237897, RARA-AS1, KLHL35, AC104316.2, FCHO1, ENSG00000183308, ZSCAN5A-AS1, SEC14L1, HEPHL1, TTC19, OR5H15, CNRIP1, MROH6, LINC02714, HAS2-AS1, AC245014.3, ENSG00000228585,
METTL26, CDH1, ENSG00000246560, IMPDH1, AC093158.1, F2RL1, MIR1183, SUSD1, ENSG00000235081, LOC124901221, AC245014.1, CXADR, SLC6A9, CWC25, AC005256.1, ENSG00000254271, PARN, OPTC, RBMS1, ENSG00000280211, AC026691.1, LOC100506274, ENAHP1, SLC4A5, AC079310.1,
SMG9, RPL7P35, COX7CP3, FAM240B, ENSG00000225173, LOC124901165, ENSG00000189002, RSRC1, ENSG00000225136, MIR760, ENSG00000258955, AP001596.2, STXBP4, HLA-DMB, RBM6, RPS23P5, RBMS3-AS3, AC092920.1, ENSG00000224167, VENTX, CTBS, ENSG00000249776, NRARP, ENSG00000277577, RPUSD1,
LINC01711, PM20D2, H1-3, FO393415.3, ASTN2, ENSG00000266891, PLEKHN1, TAP1, EIF3J-DT, CHMP4C, ENSG00000267312, SRD5A2, SENP7, SHTN1, NFE2L1, SHCBP1L, RNA5SP166, LINC00467, IGHD4-11, CYP7B1, ENSG00000267750, RERE, PRKCH, LCNL1, FBH1,
ENSG00000145075, F10, ENSG00000278236, CCDC14, PRR9, DPEP1, LINC01978, AP005901.2, AC005774.2, ASB4, C1orf226, MTND5P24, MIR6737, CHIAP2, NUS1, ENSG00000230626, UNC13A, RPL5P28, LINC01989, ENSG00000231503, MICAL2, AL353803.2, AC147067.1, LINC01833, INO80B,
NTSR2, WWC1, JDP2, RNF150, SYP, ENSG00000236527, ENSG00000245281, RNU6-1236P, LINC02931, CTNNA1-AS1, MAPK4, SNTN, REC114, GRB10, MIR210, ENSG00000235108, AP000879.2, C2CD3, LOC124907878, LGMN, AC241644.2, MRPS5, CAMTA2, TEX264, HMGN1P6,
CFD, TAP2, USP3, UTRN, VEPH1, SH2D5, NDUFV2-AS1, PSAPL1, TMEM132E-DT, EXOC3L1, ENSG00000205360, ENSG00000279036, VSIR, SLC30A3, HDHD2, LIF-AS2, ENSG00000280360, ENSG00000213080, GDAP2, PRKAG1, VPS13A, PKN1, MIR381, IER3IP1, UBE2Q2P2,
ENSG00000232465, GALNT16, CD180, AC073987.1, ENSG00000254027, RHOD, AL162591.2, OSGIN1, LINC02052, ENSG00000229173, SMIM19, CDK13, ENSG00000279781, RELT, AQP12A, PUSL1, ENSG00000223401, IGHD5-12, SIM1, MYH4, HNRNPU, RNF19A, SCGB3A1, FCAMR, LHX5,
DPY30, SLC38A4, LINC00310, AC243773.1, RNU6-859P, CACUL1, NT5C3B, AC112219.2, MIR5702, AC009403.2, SLC5A1, GOT2P1, MOGAT1, TRMT13, SCUBE1-AS2, ENSG00000271855, CROCC2, ENSG00000222449, AK1, MTX3, AC067930.1, LINC02166, C20orf203, ENSG00000233673, ASB18,
ENSG00000229440, AL391001.1, CSF1, PCOLCE2, LILRB4, RPPH1-2P, ZNF490, CTNNB1, RMND5A, ENSG00000281941, LINC02114, ZNF32, LINC02492, RN7SKP292, LOC124904544, EHBP1-AS1, BX284668.6, MIR4497, IGHD4-23, LINC02850, SPRY2, ALDH1B1, SIRT7, HPS3, TRAJ50,
ENSG00000246877, AL359921.1, PI16, DDX23, RNF103, LOC388282, CHCHD2, LINC02348, PAM, MIR4520-1, EMB, CHMP2B, FAM151B, MRPS6, AADAT, EI24, SNORD70, JPT2, PDE4B, RAD52, H2AC9P, MIR3142HG, KCNQ1DN, P2RX3, JAZF1,
GYPC, XTBD1P3, RNA5SP168, MIR4522, AL683887.1, PLEKHA3, SLC25A19, CABS1, P2RX4, TUBB4BP5, HAPSTR2, TSPAN12, VASH1, RING1, KRT8P45, BGN, ENSG00000260889, GFOD3P, LOC124904403, FAM229A, P2RY2, MT1E, LINC03042, ENSG00000277513, ZMIZ2,
ARHGEF2, EDDM3A, FASN, AL359915.1, AHRR, CEP78, ENSG00000280017, TSLIG3B, AGBL4, ENSG00000279725, SLC41A3-AS1, OR2W1-AS1, ZFAS1, CA7, SCYL2, ACVRL1, RPL23AP23, NDFIP2, ANKRD36B, RNA5SP530, ENSG00000254779, RNA5SP175, ASB5, MIR3189, SBSN,
LYPLAL1-DT, ENSG00000280168, SOX30, HDAC10, RPL27, RNU6-105P, TMEM170A, AC090912.1, INTS10, KLF6, SPATA4, OR5BC1P, CASKIN2, EFNB3, RASD1, SNORD115-31, ITGB3, MIR582, ENSG00000228044, DYNC1I1, SEL1L, AC254629.1, HMSD, ATF6, LOC124907725,
MT-TL2, GGTLC2, LOC105377672, FMOD, ARHGEF11, ZNF57, AC010300.1, ENSG00000244310, GINS4, GORASP2, CCDC89, SLITRK4, PRKCG, ENSG00000228252, SLC20A2, RPL22P16, KLC2, SOCS3, POLRMT, ABCB4, TTC36-AS1, GART, AC044873.1, MAFB, AL590422.1,
H4C16, PPARGC1A, LOC101929566, ENSG00000253618, ENSG00000244480, SLC25A12, FAAP20, MIR615, HPCAL1, PDE5A, ENSG00000253226, BFSP2, ENSG00000249307, CALML6, NHLRC2, SNORA63B, MIR9-3HG, PSTPIP2, DBX2, GALNT7-DT, SPEG, DDAH2, PALM, WFDC13, AC008572.1,
TRPM6, HEY2, CTCF, AKR1E2, PRSS35, SLC28A2, RPL9P19, TP63, ENSG00000242444, TJP1, ART2BP, U2AF2, ENSG00000228407, ATP8B5P, CYP2R1, PPIL4, CCDC71, MED18, OR10N1P, LOC105371735, JAK1, PPP5D1P, ENSG00000256632, AL133492.1, F2R,
LCN12, OR5M8, CPNE5, ZGRF1, ENSG00000239265, MYO5B, SLC44A3, MUL1, AC104794.3, KCNG1, LOC121725015, CPEB2-DT, NUB1, KU-MEL-3, SCAANT1, ALDH3A2, ARID3A, KITLG, CFAP58, RNU6-360P, LOC100132078, ENSG00000248471, ENSG00000282682, METTL2B, ABL1,
LOC124905013, ECI2-DT, MYO1H, TBC1D32, GLIPR1L2, AC009716.1, LHFPL2, ENSG00000269009, ENSG00000280422, KSR2, CCDC126, RPL10P9, TMEM161B, TNRC6C, AC012360.2, ENSG00000229106, HOMER2, ENSG00000236555, IRS1, MPPE1, GRIN1, KRT15, GPR65, HMGXB4, ENSG00000266865,
PCNX1, CFTR, AC112721.1, RNASE12, NUMA1-AS1, DNAJC24, LINC02908, ENSG00000283342, LOC100420424, PRR16, NPY5R, ZDHHC12, TMEM61, DGKI, RPL31P30, EPB41L4A, KHDC1, CD1E, KANTR, FRG1HP, RN7SL583P, TSC22D1, LINC01128, LOC107985101, NPTX2,
TLE5, FXYD7, PEAK1, DYNLL2-DT, ASXL3, RNU6-692P, PTPRD-AS1, LINC00562, CCDC12, AL031848.2, ENSG00000275163, TUT7, SLC35C1, RNU6-600P, DCTN1, IFT22, ZNF418, GPR176-DT, TMEM210, ARHGAP44-AS1, LRRC14B, SPP1, CDIPTOSP, ENSG00000254791, ENSG00000237263,
NUP214, SLC12A5, ABCD4, LOC101929538, ENSG00000276304, ERVMER34-1, PDK4, HIF1A, HADHB, ERCC6, TRBV21-1, FAM131A, LOC107986208, AP006333.1, PNOC, VSIG8, AL133445.2, TNFSF12, C16orf46, ENSG00000277966, TMEM151B, RAVER2, LMNB1-DT, DRD4, LINC02028,
ENSG00000231414, RAP1GAP2, BHLHA9, SLC17A6-DT, PRKD1, IL12A-AS1, PRAMEF12, ACTC1, RPAP3, BSDC1, LOC100533667, ENSG00000226142, MIR6730, CRIP1P3, MYO6, AC010425.1, DHDH, SPATA7, MDS2, B3GALT4, ESAM, MRPS7, DUSP18, OTOP1P1, AC079942.1,
AP001007.3, AC124861.1, CYFIP2, ZFAND6, RPP25L, ENSG00000253257, ZNF843, SLC2A14, AC092567.1, ENSG00000250980, RPS15AP26, ENSG00000227616, TM4SF20, SPTBN2, CALCRL, WWC2-AS2, ENSG00000233876, MIR3665, ENSG00000273432, XIAPP3, MTATP6P7, CFAP184, RPLP0P10, ENSG00000206417, ENSG00000267480,
ENSG00000254465, ENSG00000230098, CR1, HAGLR, MYH9-DT, DENND1C, STRAP, ENSG00000232406, DNAH12, AASDH, TMPPE, MYC, LOC124905171, MIR5194, RNU6-1046P, ZNF827, LINC02997, ENSG00000228056, ANAPC2, MICF, HNRNPA1P17, OSR2, ENSG00000249838, STARD4-AS1, ZBTB40,
EIF2B3, HMCN1, LINC01256, FANCF, E2F4, OAT, PCDHB1-AS1, RABEP1, SNORD92, THTPA, MYL1, LOC124900199, STARD8, MIR665, ENSG00000236894, RNA5SP148, LINC02723, ENSG00000276528, DPYD, SOD3, LUZP1, ZBTB21, AC117500.1, MYOCD, AC092134.1,
CITED1, COXFA4L2, EEFSEC, DNAAF19, PHF14, AL583810.2, NDUFS5P6, ENSG00000264860, NFYC, TIAL1, GJB6, ENSG00000278113, ENSG00000244652, ENSG00000246334, ATP9A, SLC34A2, TRAV27, ENSG00000243491, RN7SKP279, COMMD3-BMI1, RAPGEF4-AS1, LRRC2-AS1, PXN-AS1, LOC124905269, AC093278.2,
GNB5, TRIM49B, WDR11, LINC02377, MINDY3, ENSG00000226390, BFSP2-AS1, GP1BB, CIDEA, CFAP45, BBS7, ENSG00000255864, AL354821.1, MIR17HG, KCNJ8, ENSG00000249049, ENSG00000257252, VPS51, KDM5C, TNFRSF4, FLYWCH1-AS1, ALDH7A1, PRR29-AS1, MTND3P22, ACTN1,
PRB1, DACH2, SPRYD3, EHD3, ZNF682, THUMPD1, AC008738.2, PTPRC-AS1, WDR70P1, SDHAP4, C11orf21, UICLM, HEMGN, ZKSCAN8, PPP4R4, COMMD2, PTPN5, OGDHL, CTNNBIP1-AS1, MLN, ENSG00000228959, CNTN2, TRPM1, CPLX4, SOCS3-DT
